# PD181128

Organism: Homo sapiens
Source: Probes & Drugs

Targets (14):
- RORC (RAR related orphan receptor C): biochemical pActivity 4.95
- MPI (mannose phosphate isomerase): biochemical pActivity 5.01
- FBXO3 (F-box protein 3): biochemical pActivity 5.15
- MAPT (microtubule associated protein tau): biochemical pActivity 4.45
- FFP: biochemical pActivity 5.95
- PHKA2 (phosphorylase kinase regulatory subunit alpha 2): biochemical pActivity 4.85
- TGR: biochemical pActivity 4.7
- ALDH1A1 (aldehyde dehydrogenase 1 family member A1): biochemical pActivity 5.55
- HPGD (15-hydroxyprostaglandin dehydrogenase): biochemical pActivity 5.4
- NPSR1 (neuropeptide S receptor 1): biochemical pActivity 4.9
- CES2 (carboxylesterase 2): biochemical pActivity 5.87
- PKM (pyruvate kinase M1/2): biochemical pActivity 5.85
- F12 (coagulation factor XII): biochemical pActivity 5.87
- ATM (ATM serine/threonine kinase): biochemical pActivity 5.2
